GTEx eQTL 2025
Organism: Homo sapiens
Source: Harmonizome
Significance values for all gene-SNP pairs testing likelihood that SNP affects gene expression

ERFE (chr2_238165839_T_G_b38; SNP on Chromosome 2 (Genotype Tissue Expression, rs36066920))
RIC8A (chr11_235894_T_G_b38; SNP on Chromosome 11 (Genotype Tissue Expression, rs9795476))
DYNLRB2 (chr16_80539403_G_A_b38; SNP on Chromosome 16 (Genotype Tissue Expression, rs4889160))
NUCB1 (chr19_48907663_G_A_b38; SNP on Chromosome 19 (Genotype Tissue Expression, rs10415881))
U2AF1L4 (chr19_35745099_C_A_b38; SNP on Chromosome 19 (Genotype Tissue Expression, rs2293687))
CENPS-CORT (chr1_10432111_T_G_b38; SNP on Chromosome 1 (Genotype Tissue Expression, rs678850))
LAMB3 (chr1_209645470_C_T_b38; SNP on Chromosome 1 (Genotype Tissue Expression, rs6658887))
RAET1G (chr6_149891460_G_C_b38; SNP on Chromosome 6 (Genotype Tissue Expression, rs7756850))
ASAH1 (chr8_18069552_G_T_b38; SNP on Chromosome 8 (Genotype Tissue Expression, rs4921833))
TMEM271 (chr4_517086_A_G_b38; SNP on Chromosome 4 (Genotype Tissue Expression, rs6818642))
FBXO27 (chr19_39033253_G_C_b38; SNP on Chromosome 19 (Genotype Tissue Expression, rs11670520))
TAS2R4 (chr7_141780293_G_T_b38; SNP on Chromosome 7 (Genotype Tissue Expression, rs35127278))
NDUFV3 (chr21_42893111_G_C_b38; SNP on Chromosome 21 (Genotype Tissue Expression, rs35197797))
LARGE1 (chr22_33938368_C_T_b38; SNP on Chromosome 22 (Genotype Tissue Expression, rs11089638))
CENPQ (chr6_49453894_G_A_b38; SNP on Chromosome 6 (Genotype Tissue Expression, rs9395492))
CCDC163 (chr1_45480561_T_A_b38; SNP on Chromosome 1 (Genotype Tissue Expression, rs4660860))
LINGO2 (chr9_28923223_C_T_b38; SNP on Chromosome 9 (Genotype Tissue Expression, rs2995895))
IL17RB (chr3_53863073_A_C_b38; SNP on Chromosome 3 (Genotype Tissue Expression, rs1134092))
ACOX3 (chr4_8428090_A_G_b38; SNP on Chromosome 4 (Genotype Tissue Expression, rs2631731))
POLR1H (chr6_30028050_G_T_b38; SNP on Chromosome 6 (Genotype Tissue Expression, rs11967331))
ZNF584 (chr19_58412251_G_T_b38; SNP on Chromosome 19 (Genotype Tissue Expression, rs12983843))
MTURN (chr7_30101885_G_A_b38; SNP on Chromosome 7 (Genotype Tissue Expression, rs55778823))
CENPQ (chr6_49416091_A_G_b38; SNP on Chromosome 6 (Genotype Tissue Expression, rs6916888))
HHIPL2 (chr1_222546244_T_C_b38; SNP on Chromosome 1 (Genotype Tissue Expression, rs17163191))
ARPC2 (chr2_218234030_A_G_b38; SNP on Chromosome 2 (Genotype Tissue Expression, rs28374262))
RALGAPA1 (chr14_35668188_A_G_b38; SNP on Chromosome 14 (Genotype Tissue Expression, rs55744925))
MOSPD1 (chrX_134917866_G_C_b38; SNP on Chromosome X (Genotype Tissue Expression, rs184592088))
RTF1 (chr15_41420609_T_C_b38; SNP on Chromosome 15 (Genotype Tissue Expression, rs7173571))
PRMT5 (chr14_22922704_T_C_b38; SNP on Chromosome 14 (Genotype Tissue Expression, rs8007089))
KLHDC7A (chr1_18480564_T_C_b38; SNP on Chromosome 1 (Genotype Tissue Expression, rs7528188))
